Organism: Homo sapiens
Source: Harmonizome dataset HPO Gene-Disease Associations
Set type: phenotype
Association: gene-phenotype associations by mapping disease genes to disease phenotypes
Measurement: association by data aggregation

Genes (31):
- ABCD4 (ATP binding cassette subfamily D member 4)
- ACAD9 (acyl-CoA dehydrogenase family member 9)
- ACADM (acyl-CoA dehydrogenase medium chain)
- ACADS (acyl-CoA dehydrogenase short chain)
- ACADVL (acyl-CoA dehydrogenase very long chain)
- ACSF3 (acyl-CoA synthetase family member 3)
- CD320 (CD320 molecule)
- CPT2 (carnitine palmitoyltransferase 2)
- D2HGDH (D-2-hydroxyglutarate dehydrogenase)
- DNAJC19 (DnaJ heat shock protein family (Hsp40) member C19)
- ETFA (electron transfer flavoprotein subunit alpha)
- ETFB (electron transfer flavoprotein subunit beta)
- ETFDH (electron transfer flavoprotein dehydrogenase)
- ETHE1 (ETHE1 persulfide dioxygenase)
- GCDH (glutaryl-CoA dehydrogenase)
- HADH (hydroxyacyl-CoA dehydrogenase)
- HCFC1 (host cell factor C1)
- HMGCL (3-hydroxy-3-methylglutaryl-CoA lyase)
- IDH2 (isocitrate dehydrogenase (NADP(+)) 2)
- LMBRD1 (LMBR1 domain containing 1)
- MCEE (methylmalonyl-CoA epimerase)
- MMAA (metabolism of cobalamin associated A)
- MMAB (metabolism of cobalamin associated B)
- MMACHC (metabolism of cobalamin associated C)
- MMADHC (metabolism of cobalamin associated D)
- MMUT (methylmalonyl-CoA mutase)
- POLG (DNA polymerase gamma, catalytic subunit)
- SLC25A20 (solute carrier family 25 member 20)
- SUCLA2 (succinate-CoA ligase ADP-forming subunit beta)
- SUCLG1 (succinate-CoA ligase GDP/ADP-forming subunit alpha)
- TCN2 (transcobalamin 2)

Gene set: dicarboxylic aciduria
An increased concentration of dicarboxylic acid in the urine. (Human Phenotype Ontology, HP_0003215)
Link: http://compbio.charite.de/hpoweb/showterm?id=HP:0003215
